Organism: Arabidopsis thaliana
Source: UniBind robust binding sites (part 2 of 2)
Method: ChIP-seq peaks with a well-placed motif match, within 1000 bases of a transcription start site

Genes with a site, most supported first, continued:
LGT9, IAR4, AT1G24320, AT1G24330, AT1G05903, AT1G24430, AT1G24577, AT1G24650, AT1G25275, CLE43, AT1G05963, BBX15, AT1G25480, AT1G25500, AT1G25550, SOG1, AT1G26270, AT1G26410, AT1G26470, AT1G06013, AT1G26730, AT1G26790, AT1G26795, FEZ, AT1G26920,
AT1G27030, AT1G27090, AT1G27190, AT1G06047, AT1G27200, NTF2A, HK3, AT1G27330, AT1G27350, SPL10, GUT2, APT1, CYCT1;3, STZ, AT1G27850, PUB45, AT1G06127, AT1G28190, AT1G28260, AT1G28265, LCR31, AT1G06147, AT1G28390, HSL1, AT1G28600,
AT1G29120, AT1G29290, AT1G29640, AT1G29670, AT1G29980, MNS3, nMAT1, GA2OX2, AT1G30050, AT1G30260, AT1G30320, AT1G30550, G3Pp3, HERK2, AT1G30600, EMB2279, AT1G30660, AT1G30690, AT1G30710, AT1G30720, AT1G30750, DIS2, AT1G31130, AT1G06417, AT1G31175,
RUB1, MIR404, AT1G31540, ROPGEF14, PUT1, NIP3;1, AT1G32127, AT1G06533, NHL8, AOX1D, NAC011, AT1G32690, AT1G32760, AT1G32860, AT1G33030, NACA5, AT1G33110, ADR1, AT1G06677, AT1G33970, UPF3, AT1G34200, FAB1D, AT1G06753, STOP1,
AT1G34750, APRL4, AT1G34844, PHI-1, AGP5, AT1G35350, FBH1, AT1G35560, AT1G06983, AT1G07013, NIA2, RAP2.6, UMAMIT22, GA20OX5, NPQ4, HSFB4, RD21A, AT1G47400, AT1G47480, 5PTASE11, AT1G47530, AT1G07397, PUP19, SERPIN1, AT1G47885,
RLP7, AT1G48100, AT1G48280, DHNAT1, YSL8, AT1G48490, NUC-L1, AT1G48970, AT1G48980, AT1G49450, AT1G49520, AT1G49590, PUB26, AT1G50180, AT1G50280, VIIIA, SCL5, PRK5, AT1G50740, AT1G51035, FBH3, AT1G51340, AT1G07733, AT1G51645, B ALPHA,
DOF1, IAR3, RHS6, AT1G51915, AT1G51930, AT1G07773, AT1G07787, AT1G52245, PDIL1-5, AT1G52440, AT1G52560, AT1G52710, AT1G52720, AT1G07843, AT1G53050, AT1G53180, AT1G53200, AT1G53210, TTL1, AT1G53440, MSL4, MUM4, MPK18, NTMC2T6.1, AT1G07923,
AT1G53635, MIR169e, SRF6, AT1G53860, AT1G53980, AT1G54650, AT1G54820, AXR4, IDD7, AT1G55220, AT1G55535, AT1G55550, sks14, sks12, AT1G55980, AT1G56060, AT1G56145, AT1G56270, WRR4, AT1G56660, AT1G08153, AT1G57700, AT1G08183, AT1G57830, AT1G57980,
TCP8, AT1G58110, BCA6, ZW9, AT1G58400, XF1, TPR6, AT1G58643, AT1G59710, AT1G59740, AT1G59780, ALA3, NAT7, AT1G60095, AT1G60110, AT1G08307, AT1G60130, TPS10, PANK1, AT1G60730, AT1G60740, TBL2, AT1G60900, AT1G61100, EDA16,
AT1G61180, AT1G61200, DWA3, AT1G61350, AT1G61370, AT1G61400, AT1G61420, AT1G61430, AT1G61490, AT1G61550, AT1G61562, BGLU45, AT1G62305, AT1G62370, AT1G08523, AT1G62660, AT1G08577, AT1G62840, NRS/ER, AT1G63100, UGE3, AT1G63295, HMA5, AT1G63522, AT1G63530,
AT1G63740, AT1G08637, AT1G63850, AT1G63950, RBOH F, MAKR2, RTNLB3, DAA1, AT1G64120, AT1G64130, CHX16, AT1G64530, AT1G64680, CYP89A2, CYP89A5, CBSX6, PP2-A5, LETM2, AT1G65541, AT1G65550, AT1G65710, AT1G08777, RK2, FMO GS-OX1, AT1G65870,
MIR5018, MIR5014a, AT1G08803, AT1G65985, CMPG1, AT1G66190, GSR2, AT1G08823, AT1G08827, AT1G66480, WRKY67, AR401, SWEET6, AT1G66900, AT1G08867, AT1G66930, AT1G67060, DIN9, AT1G08907, AT1G67270, AT1G67328, AT1G67340, AT1G67480, MIR839, AT1G67510,
LOX6, POLA2, AT1G67635, AT1G67800, AT1G67890, CCOAMT, IDD14, AT1G68140, AT1G68160, AT1G68410, AT1G68420, AT1G68440, AT1G68470, AT1G68585, PSRP3/1, AT1G68620, AT1G68730, IDA, CLE12, AT1G09047, AT1G69430, AGO7, AT1G69510, AT1G69550, COX19-2,
AT1G69760, AT1G09117, AT1G69818, AT1G69910, FH8, AT1G70209, TPS8, BCA4, AT1G09177, AT1G09183, CRK3, AT1G70810, AT1G71000, AT1G09217, AT1G71110, CEL3, RLP11, AT1G71520, AT1G71691, AT1G71866, AT1G09273, AT1G09293, AT1G71980, AT1G72141, AT1G72210,
AT1G72240, PSY1R, AT1G72416, AT1G72510, AT1G09313, AT1G72790, AT1G72910, AT1G09363, AT1G73020, VPS46.2, AT1G73390, MYB54, AT1G73530, AT1G73550, AT1G73630, MIR159a, CDKD1;1, AT1G73740, AT1G73760, AT1G73770, SARD1, AT1G73885, AT1G74010, AT1G74070, AT1G74088,
RLP15, AT1G09437, AT1G74360, AT1G74640, CPK30, AT1G74750, AT1G74840, AT1G74870, AT1G74940, AT1G74990, ARC3, LPAT4, PR5, ERDL6, AT1G75230, BBD1, bZIP44, AT1G75620, LCR67, AT1G09593, AT1G09597, CYCB2;4, FRS4, AT1G76440, AT1G76450,
AT1G09637, AT1G76700, AT1G76780, AT1G76920, EXT4, ACR3, AT1G76994, PGSIP2, VPS45, AT1G77200, AT1G77260, AT1G77270, AT1G77280, AT1G09733, NAC032, LACS9, AT1G77660, AT1G77670, AT1G77815, AT1G77890, AT1G09767, AT1G77910, SULTR1;2, AT1G78070, TSD2,
GSTU19, AT1G78420, ATGA2OX1, AT1G78476, AT1G09823, AT1G78560, RHM1, SRF5, AT1G79170, GA2, AT1G09897, RAD23B, AT1G79660, WAKL10, AT1G09907, WRI4, GL2, AT1G80180, PSF1, NTT1, AT1G80360, ATXRCC1, AT1G80430, AT1G80450, NHO1,
AT1G09977, AT1G80520, AT1G80530, AT1G80550, AT1G80555, IMD2, PDE345, RHA2B, AT2G03985, MPK17, STL2P, MLP328, AT2G04075, AT2G04085, WOL, BPC1, IDD5, IDD4, TOM3, PP2-B6, AT2G02400, AT2G02410, AT2G02515, AT2G02570, CYP71B9,
APK2B, AT2G02960, AT2G03010, AT2G03020, AT2G03280, AT2G03290, NRP1, MIR398a, UPS2, AT2G03580, AT2G03810, EMB2816, DTX1, AT2G04050, AT2G04100, ZAP1, MGDC, AT2G05875, AT2G13275, AT2G13550, AT2G13555, NAD-ME1, AT2G13665, SERK4, AGL44,
AT2G14290, PR1, VSR4, AT2G14900, AT2G06395, AT2G15292, AT2G15340, UGT73B5, AT2G15780, AT2G06625, PAP10, AT2G06635, AT2G06745, AT2G16790, AT2G16800, AT2G16900, Kin3, CPK6, AT2G06905, AT2G06935, AT2G06955, HMGB4, cPT1, AT2G17630, HK1,
AT2G18200, AT2G18210, TLP2, HBI1, AT2G18310, MEE16, AT2G18690, DGK3, PHYB, AT2G18910, HA1, AT2G18969, AT2G18970, AT2G19210, PIRL6, MIR5012, PLA2-BETA, AT2G19796, AAS, MUR3, AT2G20560, AT2G20562, EPF1, pEARLI4, AT2G21188,
AT2G07375, AT2G07385, AT2G21300, SAE2, AT2G07425, AT2G21520, AT2G07445, MEE3, AT2G21780, AT2G21930, UBP4, AT2G22320, AT2G07575, AT2G22340, AT2G22345, AT2G22426, AT2G07840, BRK1, AT2G22730, AT2G22820, AT2G22880, AT2G23148, AT2G23300, MIR5016, NAPRT2,
AT2G23520, MES7, AT2G07935, AT2G23690, LYK4, QWRF4, AT2G24140, AT2G24550, AT2G24560, AT2G24615, Phox1, AT2G25482, DBP1, AT2G25625, AT2G25735, AT2G25737, AT2G25800, AT2G26050, AT2G26100, AT2G26190, UGT76D1, AR781, BAS1, AT2G26730, SEH,
PP2-A3, NPC2, AT2G26882, COPT6, CYP705A8, AT2G27090, SE, BSL3, AT2G27360, AT2G27420, AT2G27520, AT2G27720, FRU, ATCHX8, CSD2, AT2G08250, LOG1, AT2G28310, AT2G28540, AT2G28660, AT2G28710, AT2G28870, AT2G29065, ftsh3, AT2G08315,
CYP707A2, AT2G29220, AT2G29310, GSTU7, AT2G29430, GSTU5, AT2G29452, GSTU4, CYP5, NDA2, AT2G29995, AT2G30000, TBL45, AT2G30020, AT2G08360, U2B'', RPT2, AT2G08395, AT2G08400, AT2G30530, WRKY21, AT2G30650, AT2G30720, AT2G30730, AT2G30780,
AT2G08415, AT2G30933, AT2G30940, AT2G30984, AT2G30985, AT2G31005, AT2G31010, ORP1A, AT2G31110, ERF15, RABA5d, TEJ, SOBIR1, AT2G31940, AT2G31945, AT2G32020, AT2G32030, FRS2, CCT1, AT2G32295, CSLB04, AT2G32580, AT2G08535, RLP22, SAR1,
AT2G33180, IAA13, AT2G33390, GLTP1, scpl46, CPL3, AT2G33685, AT2G33690, PP2CG1, AT2G33710, PHO2, AT2G33950, AT2G33960, AT2G34000, AT2G34110, AT2G34330, AT2G34510, AIR9, ACD11, PHB, AT2G34730, MEE23, WRKY35, AT2G08690, AT2G08705,
EDA18, AT2G34930, VSR5, AT2G35250, AT2G35260, AT2G08735, AT2G35850, AT2G08775, AT2G35880, AT2G35910, PUB23, ABS2, AT2G36210, AT2G36280, AT2G36550, AT2G36560, AT2G36580, AT2G36690, AT2G36780, AT2G36792, AT2G08830, AT2G08835, AT2G08845, TKI1, PAL1,
LOG3, AT2G37220, AT2G37670, AT2G37700, AKR4C8, AT2G37870, AT2G37880, AtIPCS2, AT2G08940, CAX1, TBL34, AT2G38630, AT2G08975, AT2G38646, ERO2, AT2G38970, AT2G39040, AT2G39170, AT2G09040, EXO70H2, MTP11, RPL23AA, AT2G39518, ACR9, AT2G09060,
EXPA4, AT2G09065, AT2G09070, AT2G09075, AT2G39710, RHC2A, AT2G39725, MIR8121, CYT1, AT2G39860, PROT1, COI1, HSPRO2, AT2G40004, AT2G40008, AT2G40110, AT2G09115, AT2G40130, AT2G40200, AT2G40260, AT2G09140, AT2G40270, AT2G40520, KT2, AT2G40600,
AT2G40995, AT2G41082, AT2G41090, AT2G09220, TCH3, AT2G09225, AT2G41105, CAM2, ACA4, AT2G41650, AT2G09290, MIZ1, AT2G41800, AT2G41830, OXS2, AT2G41920, AT2G41980, AT2G41990, PLDBETA1, AT2G42020, AT2G42310, AT2G42360, AT2G42940, AT2G42950, PIF4,
SPPL3, AT-P4H-1, CHI, AT2G43610, AT2G09490, AT2G43620, AT2G43630, AT2G43700, SSI2, AT2G09500, AT2G43780, MPK6, AT2G43850, AT2G44070, AT2G09510, AT2G44090, GDI1, MLO15, AT2G44198, AT2G44200, AT2G44280, AT2G44290, AT2G44340, ATCS, AT2G44360,
AT2G44390, AT2G44400, AT2G44410, BGLU28, AT2G44500, AT2G44600, AT2G09535, AT2G44660, AT2G44770, AT2G45010, AT2G45040, AT2G45060, cycp3;1, SAUR36, GAE4, DHDPS2, AT2G09650, AT2G45540, AT2G45590, AT2G45910, AT2G45920, UBC6, AT2G46150, AT2G46200, SLD2,
LRB1, GBF3, AT2G46308, CRF5, SDH8, AT2G46493, AT2G46495, PI4K GAMMA 4, AT2G09730, AT2G46535, DAG2, AT2G46640, AT2G09755, AT2G46780, PRR9, NGA1, POL, AT2G46930, AT2G09770, ASY3, PTI1-4, SPL1, AT2G47245, WRKY23, AT2G47390,
CP12-1, AT2G47550, AT2G48030, GPX4, MTO1, PTB1, AT3G01175, AT3G01329, AT3G01331, AT3G01323, AT3G01324, HB-1, AT3G01490, AT3G01740, AT3G01055, AT3G01820, AT3G01830, TMAC2, PTF1, SP1L3, RGF7, AT3G02250, AT3G02255, AT3G01115, GRF7,
AT3G02750, PFA-DSP3, AT3G02880, AT3G03010, AT3G03020, AT3G01235, AT3G03341, AT3G03350, NPC5, AT3G03560, AT3G03570, AT3G03590, UNE7, AT3G03700, AT3G03828, AT3G03852, APRL5, AT3G03880, AT3G01365, APK3, AT3G04010, AT3G04020, AT3G04040, SEC, AT3G04250,
AT3G04350, AT3G04480, AT3G04485, AT3G04760, MIR167c, TIM23-3, CYSD1, LCR41, LCR18, LRS1, AT3G05100, ATL6, AT3G05365, AT3G05390, AT3G05400, AT3G01665, AT3G05640, AT3G01775, INVH, AT3G05830, AT3G05835, ATSK12, AT3G05937, TBL10, AT3G06085,
MYB108, AT3G01855, A/N-InvC, RWA2, PAPS3, AT3G06620, AT3G66654, AGL91, AT3G06750, MORF3, IBR3, AT3G07010, NSN1, AT3G07055, emb1974, RABA5b, AT3G07460, GLR1.4, AT3G07522, AT3G07570, AT3G07720, AT3G07910, S6K2, AT3G09040, AT3G09050,
OPS, MT2A, EXO70H3, AT3G09830, ATB' BETA, PIP5K9, AT3G09960, SCPL49, AT3G10415, SPD1, NAC052, GalAK, RHS12, AT3G10815, AT3G10820, AZG1, AT3G11165, FAD7, ELO1, AT3G11230, AT3G11720, ATFP8, AT3G11740, AT3G11890, RGTB2,
emb2738, AT3G12190, AT3G12620, SAP5, AT3G12710, AT3G12910, AT3G02635, AT3G13061, AT3G13062, AT3G13120, AT3G13130, AT3G13226, AT3G13310, PA200, AT3G13335, AT3G13403, AT3G13435, AT3G13437, AT3G13440, OVA5, AT3G13500, PUT4, ABCE1, AT3G13650, AT3G13672,
AT3G13700, PRA1.F4, AT3G13800, AT3G13820, RHD3, AT3G13880, AT3G02825, NF-YA6, AT3G14060, HAOX2, AT3G14160, AT3G14172, AT3G14200, AT3G14280, AT3G02945, AT3G14467, AT3G14470, NTMC2T6.2, AT3G14595, CYP72A11, CYP72A15, TBL41, TCP4, AT3G15130, AT3G15200,
AT3G03055, AT3G03065, AT3G15220, AT3G15240, AT3G15534, IAA19, AT3G15548, AT3G15550, AT3G15570, AT3G15578, AT3G15720, WSIP2, AT3G16060, AT3G16175, JAL34, AT3G03335, AT3G16560, AT3G16565, AT3G16700, COBL8, CTL2, AT3G16930, AT3G16940, AT3G17152, PMEI2,
AT3G17225, ECT6, AT3G03475, CIPK1, YSL5, AT3G17770, AT3G17780, PAP17, RLK902, AT3G18060, AT3G03645, AT3G03655, AT3G03675, ATSYTF, AT3G18410, AT3G18460, AT3G18580, ENODL5, AT3G18930, VRN1, AT3G19020, AT3G19120, KRP6, AT3G03805, FUT11,
AT3G03815, ABF4, ATCAD4, AT3G03825, PUT5, AT3G19560, bHLH121, ATM1, PUM5, PYRB, AT3G20340, CPK9, AT3G20460, AT3G20510, AT3G20610, OCT4, HTA13, AT3G20898, LCR56, AT3G21080, AT3G04135, AT3G21620, AT3G21690, SGP2, AT3G21755,
AT3G21781, AT3G04245, AT3G22160, POP2, AT3G22260, LOX5, AT3G22600, AT3G22620, AT3G22750, AT3G22810, CLL1, AT3G22850, AT3G22920, IAA2, AT3G23090, RLP37, LCR39, AT3G23300, EDA6, AT3G04475, AT3G04495, AT3G23540, AT3G23550, AT3G23690, AT3G23750,
AT3G23910, BAM1, AT3G24065, AT3G04645, AT3G04685, AT3G24510, AT3G04745, PERK1, AT3G24840, AT3G25640, CHUP1, BHLH32, AT3G25715, AT3G25716, AOC3, AT3G26000, CYP71B3, AT3G05025, AT3G05055, PHT2;1, AT3G26590, CCB1, CCL, AFB2, MIR169m,
MIR169n, AT3G27330, AT3G27340, AT3G27415, AT3G27495, OLEO4, AT3G28040, UMAMIT45, ABCB15, AT3G28450, AT3G28480, AT3G28690, PRE5, ABCB19, RLP43, AT3G29034, AT3G29180, AT3G29690, AT3G30165, ERD5, AT3G06295, AT3G06565, AT3G43430, AT3G06615, LTPG2,
AT3G06745, J3, AT3G06755, AT3G44280, AT3G06775, CEF, NAC061, AT3G44380, AT3G44718, FAMT, AT3G07075, AT3G45260, AT3G45330, AT3G45790, AT3G45955, EXLA3, ADF2, ZAT7, AT3G46280, AT3G07405, TRFL1, RTFL4, AT3G46680, AT3G07545, AT3G46840,
AT3G46920, AT3G46930, AT3G47000, AT3G07655, AT3G07665, PLC8, G3Pp1, AT3G07765, LHCA4, AT3G47510, PUB39, HA4, ALDH2B4, EDS1, AT3G07865, RR5, ALDH10A9, AT3G48240, AT3G48298, CYP71A23, AT3G48440, AT3G07985, CYP94B3, NPC6, AT3G48640,
CXE13, AT3G48710, GSA2, AT3G48745, AT3G49210, AT3G49230, AT3G49350, LSU3, BCAT3, MYB77, CYCD3;3, AT3G50123, KICP-02, AT3G08125, AT3G08130, DWF4, AT3G50690, BEH1, AT3G50810, COR413-PM2, AT3G08175, AT3G51075, GATA6, AT3G51130, AT3G08205,
AT3G51700, AT3G51710, ATG2, EM1, CPK13, AT3G51890, HSFA7A, AT3G52060, AT3G52070, AT3G52360, SYP122, AT3G52500, AT3G52920, AT3G08330, CYP71B5, AT3G08360, AT3G53600, CHX20, RBL4, AT3G53980, AT3G54000, AT3G54190, AT3G54210, SCR, AT3G54270,
WRI1, AT3G54400, AT3G54460, TSA1, AT3G54680, SETH3, AMP1, pPLAIIIbeta, AT3G55050, AT3G55140, AT3G08460, AT3G08465, AT3G55550, AT3G55646, AT3G55672, AT3G55690, AT3G55700, AT3G55720, AT3G08585, MYB109, PROT2, AT3G55790, EPC1, U5.1b, CSLA14,
AT3G56200, CCH, AT3G56290, AT3G56300, AT3G56370, AT3G56590, BZIP49, CAM3, AT3G08755, AT3G56880, AT3G57030, NAP57, AT3G57157, AT3G57380, AT3G08905, AT3G57400, AT3G08925, AT3G57450, AT3G08935, AT3G57465, CPK32, AT3G08975, AT3G57710, AT3G57720, SCE1,
AT3G57950, AT3G57960, AT3G58270, PP2A-4, AT3G58510, AT3G58670, MBF1B, AT3G58830, PAR2, AT3G59070, AT3G59080, AT3G59300, AT3G59440, AT3G59570, AT3G59660, AT3G59670, AT3G09275, DL1E, AT3G60200, ATL4, AT3G60440, AT3G60450, AT3G60520, AT3G09425, AT3G09435,
CYCP3;2, AT3G60590, AT3G60670, AT3G60700, AT3G60800, AT3G60805, AT3G60810, MAP65-4, AT3G60850, AT3G60966, AT3G61310, AT3G61320, AT3G61390, AT3G61545, AT3G61550, SLD1, AT3G61610, AT3G09665, AT3G09675, AT3G61840, AT3G62070, AT3G62120, LCD, EDA32, AT3G62220,
DAF1, AT3G62280, AT3G62285, ARFA1E, AT3G09835, AT3G62615, AT3G62695, ABCC14, GID1B, AT3G63050, AT3G63052, AT3G63380, AT3G63390, CKX6, AT3G63450, MEE44, AT4G00200, LBD31, EDA8, AT4G03555, AT4G03575, CYP86A2, QUA3, AT4G03725, AT4G00810,
ECA2, AT4G00905, CNGC13, AT4G01090, AT4G01140, AT4G01150, AT4G01210, AT4G01435, AT4G01460, AT4G01610, AT4G01670, AT4G01671, AT4G03955, WRKY47, RGXT2, AT4G01910, AT4G01915, STP7, AT4G02055, PRL, AT4G04115, AT4G02340, AT4G02360, AT4G02370, AT4G02405,
AT4G02410, GSTF2, AT4G02660, RBP-DR1, SYP123, AT4G04505, SRF3, AT4G04625, MIR447b, ATHM2, AT4G04077, RLP46, CRK38, CRK40, APR1, AT4G04965, SFR6, DES-1-LIKE, AT4G04960, AT4G04972, FBS3, MYB74, RAP2.9, AT4G08250, MAPKKK9,
SUB1, EXO, AT4G09090, AT4G09160, NDPK1, AT4G09420, TT8, SCRL20, AT4G10220, AT4G05810, AT4G10730, SCRL21, NDPK3, AT4G11190, AT4G11300, MPK5, AT4G11450, CRK31, AT4G11521, CRK34, AT4G05895, AT4G11543, AT4G11547, AT4G11670, AT4G05920,
TRM10, AT4G11790, AT4G11860, AT4G12060, AT4G12115, AT4G12270, CYP706A6, AT4G12490, AT4G12495, AT4G12500, AT4G12735, AT4G12790, AT4G06000, AT4G06005, EDA21, AT4G13330, LRX3, RTFL12, HAK5, AT4G06065, IIL1, AT4G13790, ATBET12, AT4G14615, AT4G14740,
AT4G14746, AT4G06280, TCX2, OASA1, FdC1, AT4G15000, AT4G15053, AT4G15070, AT4G06290, AT4G15120, AT4G06300, AT4G06305, BBX9, AT4G15270, CYP702A3, PPDK, IAGLU, AT4G15620, AT4G15660, AT4G15720, AT4G15775, AT4G06335, AT4G16100, AT4G16146, AT4G16150,
AT4G16195, NRPB9B, AT4G16270, AT4G16360, AT4G16500, AT4G16510, U1.11p, AT4G16650, AT4G06415, AT4G16680, PSD1, AT4G16710, AT4G16750, HB-2, RPP4, AT4G16880, SNC1, RPP5, AT4G16970, AT4G16980, AT4G06675, SCL13, AT4G17243, AT4G17250, AT4G17260,
HAT1, AT4G17480, AT4G17720, SYP23, UBP20, AT4G17940, IP5PII, ABCB9, PHYE, WRKY28, PUP8, PUP7, AT4G18250, AT4G18340, AT4G18540, WAVE5, RABA1d, AT4G18820, AT4G06850, AT4G18823, OFP5, HSF A4A, AT4G06855, AT4G18900, AT4G18950,
AT4G19220, AT4G19865, LCR38, AT4G20000, AT4G20720, AT4G20735, AT4G20860, AT4G20920, AT4G20930, AT4G20935, ZAC, AT4G21213, B160, AT4G07025, NRT1.8, AT4G21910, AT4G21950, PRXR1, sks4, WRKY31, KT2/3, AT4G22305, AT4G22310, AT4G22470, AT4G22530,
AT4G22635, AT4G22640, AT4G22650, MYB85, CYP706A2, LDOX, PGR5-LIKE A, AT4G22960, AT4G23030, AT4G07110, RBL7, CRK6, CRK13, CRK15, TET5, AT4G07135, U1.12p, SGT1A, CDPK6, DIR6, CHX17, AT4G23720, AT4G23730, AT4G23740, CRF2,
AT4G23760, AT4G23870, NLP7, AT4G24100, AT4G24160, TLP1, AT4G24204, SLY1, AT4G07250, WRKY7, UBP16, TAR2, NBR1, FC2, AT4G24974, AT4G24975, AMY1, FSD1, MC2, SRS2, AT4G07345, AT4G25160, AT4G25170, AT4G25225, RIN2,
SAP10, AT4G25390, LAF1, XTR6, AT4G25835, AT4G25845, ORP4B, ABI1, AT4G26120, AT4G26130, BGAL12, SHV3, AT4G26830, SUMO1, AT4G26940, AT4G27020, FADA, TSB2, WES1, AT4G27280, AT4G07865, AT4G27510, AT4G27652, AT4G27657, AT4G27840,
AT4G27845, AT4G27850, AT4G28085, AT4G07985, EXPB3, AT4G28260, AT4G28290, AT4G28330, AT4G28340, AT4G28350, AT4G28380, AT4G28420, AT4G28430, AT4G28450, CKL6, XIH, GrxC5, AT4G28840, ROP9, AT4G29035, AT4G29037, RPT2a, AT4G29090, AT4G29100, AT4G08065,
AT4G29310, AT4G29610, AT4G29710, AT4G08245, AT4G08255, ACA10, AT4G30020, AT4G30060, LCR61, AT4G30130, AT4G30150, AT4G30260, XTH18, AT4G30390, AT4G30400, GAE1, AT4G30500, AT4G30670, UBP24, AT4G30900, WRKY32, AT4G30940, AT4G08385, AT4G31140, EXO70G1,
RPS6, MIR156c, RR10, AT4G08615, AT4G08625, AT4G32140, VAMP711, AT4G32160, LUG, PC-MYB1, AT4G32790, SQD1, EDA39, AT4G33080, APM1, AT4G33100, AT4G08785, ADR1-L1, AT4G33310, AT4G33420, BAK1, AT4G33440, AT4G33735, AT4G33740, AT4G33770,
AT4G33820, AT4G33830, AT4G33905, EMB2758, UGT73B3, AT4G34270, AT4G34280, XLG2, ASE2, AT4G34750, AT4G34810, AT4G34920, AT4G34950, HIPP25, PIP3, BSK1, AT4G35485, AT4G35610, CYCB2;2, AT4G35733, AT4G35985, AT4G35987, SAUR9, NAC076, AT4G36170,
AT4G36197, AT4G36210, AT4G09265, AT4G09295, HOS3-1, AT4G09395, RAP2.10, ACD2, AT4G37030, AT4G37180, AT4G37250, AT4G09495, BRU6, AT4G37432, AT4G37435, CYCD5;1, AT4G09535, AT4G37660, ANT, MYB87, AT4G37820, AT4G09675, AT4G38060, AT4G38062, AT4G38380,
RHS17, AT4G09705, STY46, AT4G09755, AT4G38810, AT4G09765, AT4G38950, BBX19, AT4G39050, BZS1, AT4G39230, AT4G39235, AT4G39270, AT4G39345, AT4G39360, NST-K1, AT4G09855, AT4G09865, AT4G39580, AT4G09885, AT4G09895, AT4G39780, AT4G39838, AT4G40040, AT4G40042,
AT4G40065, AT4G40070, AT5G01050, AT5G00735, AT5G00740, PTR5, LAC10, AT5G01225, AT5G01250, AT5G01260, AT5G01380, AT5G00770, AT5G00775, CAX4, AIRP2, LECRKA4.3, AT5G01570, AT5G01610, AT5G00785, AT5G01710, AT5G01750, AT5G01760, CIPK15, AT5G00805, AT5G02025,
AT5G02090, PCS1, FHL, AT5G02220, AT5G02330, MT2B, AT5G02385, PLL2, ALG10, AT5G02435, AT5G02440, Hsp70-2, AT5G02540, AT5G02550, AT5G02615, ANK1, GSTL1, CDL1, IMPA-9, LPPgamma, JKD, AT5G03204, RAB8C, AT5G03550, AT5G03553,
MIR822, AT5G03610, PTL, AT5G00935, AT5G04045, GYRB2, GLU1, AT5G04160, AT5G04170, AT5G04310, AT5G04320, CYP84A4, AT5G04550, AT5G00995, CAT6, AT5G04860, TOC34, AT5G05010, AT5G05140, AT5G05220, AT5G05230, AT5G05330, LAC12, ENGase85A, ASA1,
PIRL1, UGT76C2, AT5G01255, AT5G06450, UBA 2, AT5G06560, AT5G06740, AT5G06750, AT5G06830, TGA10, AT5G06970, AT5G06980, AT5G07080, AT5G07150, ATS3, AT5G01375, AT5G07230, IQD24, Tudor1, RBOHA, AT5G07400, GDH2, AT5G07620, AT5G07710, AT5G07770,
DGK1, AT5G01475, AT5G01505, AT5G01515, AT5G08180, ATSTE14B, AGAL1, AT5G08520, AT5G08580, SNRK2.1, AT5G08630, FLS1, AT5G01565, AT5G01575, MIR166d, TOC64-V, DIC3, AT5G09480, AT5G09620, AT5G09670, BXL3, IDL3, ACT7, CESA5, AT5G10040,
AT5G01665, AT5G10110, AT5G10120, AT5G10200, KAC1, AT5G10560, AT5G10570, UBP22, AT5G11020, HY5, CYC3B, AT5G11310, AT5G11360, AT5G11370, AT5G11700, AT5G11710, AT5G11720, AT5G11910, cwINV6, AT5G11975, AT5G11970, AT5G12010, MSL10, AT5G12300, LRP1,
AT5G12440, CPK7, AT5G12850, AT5G12890, AT5G12900, AT5G12930, GSL12, EMB3011, AT5G13100, AT5G02015, AT5G02085, AT5G13360, IQD11, SULTR4;1, AT5G13590, AT5G13600, GUN5, PDAT, TBP1, AT5G13880, ROXY2, AT5G14130, AT5G14140, AT5G14210, AT5G02175,
AT5G14390, AT5G14480, NAC085, AT5G14495, AT5G02265, SK13, AT5G14720, CA2, AT5G14790, SAG101, AT5G15040, AT5G15050, WRKY72, TDP1, AT5G15175, AT5G15180, HB30, AT5G02345, AT5G15340, ENODL17, EDL1, GAUT14, UGD3, AT5G15690, AT5G15870,
AT5G15880, GRF5, AT5G16060, AT5G16070, AT5G16230, AT5G16870, AT5G16880, AER, AT5G17110, AT5G17360, AT5G17380, AT5G17390, AT5G02795, GDH1, AT5G02885, SIP1;2, NAC088, AT5G18470, AT5G18510, Cand7, AT5G18590, AT5G18600, AT5G18650, AT5G18980, AT5G02985,
AT5G19095, AILP1, APL1, AT5G19230, AT5G19240, AT5G19250, AT5G03075, AT5G19350, CLT1, AT5G19390, CDPK19, NUDT20, OFP8, AT5G19880, AT5G19950, AT5G19960, AT5G20060, AT5G20200, AT5G20225, BCB, DIN10, DCL4, AT5G20390, AT5G20400, AT5G03155,
XIK, AT5G20500, WAV2, BRXL4, AT5G03205, AT5G03215, AT5G20950, CIPK26, AT5G21900, AT5G21950, AT5G21970, NAC089, AT5G22460, AT5G22470, AT5G22530, emb1211, AT5G22680, AT5G22690, AT5G22780, AT5G03535, AT5G22850, VPS24.1, MYB37, MIR162b, TK1b,
AT5G23100, AT5G23160, AT5G23340, CDPK9, AT5G23710, AT5G23850, SLAH3, AT5G24170, AT5G24215, AT5G24220, AT5G24240, SOS3, AT5G24320, AT5G03755, AT5G03815, AT5G24870, AT5G25040, CIPK25, AT5G03915, CYP71B11, ZFP3, AT5G25170, CYP71B14, AT5G25260, AT5G25280,
AT5G25360, AT5G25415, AT5G25470, AL4, MSS1, MYB86, AT5G26770, IREG3, CBP60G, RLP53, AT5G04385, GID1C, CNI1, AT5G04495, AT5G27765, AT5G04685, AT5G28150, NEK3, AT5G28295, AT5G28300, AT5G04795, LBD35, AT5G37010, ARF8, AT5G37040,
RVE2, AT5G37710, AT5G37715, AT5G37740, AT5G37750, AT5G37840, AT5G05665, AT5G38250, AT5G05695, AT5G38310, AT5G38320, PERK8, AT5G38710, PMAT1, AT5G39090, AT5G39390, PTEN1, AT5G05995, AT5G39670, EMB2744, AT5G39770, NAC094, AT5G40030, SIP1, AT5G40690,
SYN2, AT5G40960, AT5G40970, DRB5, AT5G41071, AT5G41170, AT5G41280, AT5G06145, GL3, CHX18, AT5G41650, AT5G41660, AT5G06185, AT5G41730, AT5G41740, AT5G42010, ABIL4, AT5G06285, AT5G42140, AT5G42420, AT5G42440, AOS, AT5G42655, BKI1, DFR,
IPK1, AT5G42830, AT5G42840, COR27, TRX3, AT5G06445, AT5G06465, AT5G43068, AT5G43175, AT5G43185, ETFBETA, RPP8, AT5G43480, AT5G43570, TZP, AT5G43745, AT5G43910, SUVR2, AT5G44010, FLA13, GLK2, PHT4;6, AT5G44375, AT5G44400, AT5G06585,
AT5G44566, AT5G44568, AT5G44569, AT5G44572, AT5G44575, AT5G44580, AT5G44582, AT5G44860, AT5G44990, DSS1(V), AT5G45020, PP2-A8, PP2-A7, BRG1, NPR3, RHA1, MIR168b, AT5G45310, DCP5-L, maMYB, AT5G45430, AT5G45472, AT5G45480, AT5G45490, MOB1-like,
AT5G45660, AT5G45780, AT5G06775, AT5G46060, AT5G46085, AT5G46090, APE2, AT5G46130, AT5G06785, KAT1, U6.29, WRKY8, SSP4, bHLH071, UBP21, AT5G46871, CBL9, LIL3:2, BI1, AT5G47190, RAB1A, ERF2, AT5G06985, HAT2, AT5G07005,
AT5G47380, AT5G47390, ASG7, AT5G07025, AT5G47730, PGLP2, FPS1, TT10, AT5G48420, AT5G48430, AT5G07185, XRI1, ATSDI1, AT5G48900, HCT, AT5G49280, bZIP1, AT5G49525, AT5G49555, PNG1, AT5G49665, AT5G07445, AT5G49680, AT5G49690, AT5G49700,
AT5G49760, AT5G07585, AT5G07595, AT5G50335, AT5G07705, AT5G50760, AT5G50840, CLPC1, AT5G50970, AT5G51160, SWI1, AT5G51340, AT5G51380, AT5G51410, AT5G51570, AT5G51590, AT5G51650, CPSF160, AT5G07745, AT5G07805, GA20OX2, AT5G52010, HDG7, LTI78, AT5G52430,
HCF106, AT5G52720, AT5G52760, AT5G52790, MIR870, AT5G52800, AT5G52850, AT5G52882, CNGC1, TRY, SDG29, AT5G08035, AT5G08045, PSKR2, AT5G08085, TAT7, ATM2, AT5G54300, AT5G08205, PBP1, FQR1, AT5G54540, AT5G54620, THI1, GPT1,
TSB1, AT5G55010, AT5G55050, VTC5, SUMO3, AT5G55400, AT5G55410, GEX1, XYLT, TRN1, AT5G55560, OLI2, AT5G55960, AT5G08435, WIP2, AT5G56220, AT5G56240, AT5G56260, AT5G08465, AT5G08475, AT5G56350, AT5G56452, AT5G56520, AT5G08585, AT5G08645,
GNC, BGAL4, AT5G56880, AT5G57010, AT5G57035, AT5G57123, AT5G57210, CYP81F2, AT5G57510, AT5G57720, TASIR-ARF, AT5G57885, AT5G57887, TIL, AT5G58090, AT5G58100, AT5G08830, NET4A, WNK4, EXO70B1, COPT3, AT5G59190, HAI1, UXS3, AT5G59330,
WOX2, AT5G59410, ORP3C, AT5G59480, AT5G59490, AT5G59500, MIR172e, RTFL5, AT5G59540, RDUF2, EXO70H7, AT5G59770, AT5G08940, ADF3, ADF4, AT5G59970, GAF1, AT5G60000, AT5G60010, RIP5, AT5G60215, TET4, AT5G60260, AT5G60265, AT5G60280,
AGL62, AT5G60470, AT5G60530, AT5G08955, AT5G60570, AT5G60580, ABCG28, AT5G60750, AT5G60840, AT5G08975, COBL5, AT5G08985, RPA70D, EXO70E2, PIF7, AT5G09000, AT5G09005, AT5G61445, AT5G61510, AT5G61570, APC1, AT5G09040, AT5G09045, ARF2, IQD23,
RR23, AT5G62210, GT18, AT5G62280, AT5G09055, MYB96, AT5G62510, SRO5, AT5G62580, AT5G62610, AT5G62865, AT5G62910, ARR6, AT5G62930, AT5G63180, AT5G63190, AT5G63240, AT5G63250, AT5G09155, NDPK2, FP3, SNRK2.5, PDF2.5, KPL, SHA1,
SAL2, PI-4KBETA1, AT5G64190, AOX2, AT5G64220, AT5G64250, AGP1, AT5G64430, FAAH, AT5G64540, HAM1, C/VIF2, FAS2, IDL2, AT5G64735, ABCF5, PROPEP2, ANNAT2, SDH2-3, AT5G65180, PUB38, AT5G09305, TGA1, AT5G65225, AT5G65290,
AT5G65300, AT5G65305, AT5G65470, AT5G09385, AT5G65480, AT5G65613, AT5G65615, AT5G65620, AT5G09415, AT5G65660, PCK2, AT5G65880, AT5G65925, ARO2, AT5G66310, DIM1B, AT5G66580, AT5G66650, AT5G66815, MAPKKK5, AT5G67000, RALFL34, AT5G67140, IRX15-L, NPY3,
AT5G67455, WIH1, AT5G67640

Transcription factor: WRKY40 (WRKY DNA-binding protein 40)
